# Substance-Related Disorders

Organism: Homo sapiens
Source: Harmonizome dataset HuGE Navigator Gene-Phenotype Associations
Set type: phenotype
Association: gene-phenotype associations by automated GWAS curation
Measurement: genetic association by text-mining

Genes (199):
ACE, ADCY7, ADH1A, ADH1B, ADH1C, ADH4, ADH5, ADH6, ADH7, ADORA2A, ADRA1A, ADRA2A, ADRA2B, ADRA2C, ADRB2, AGT, ALDH1A1, ALDH2, ANKK1, AR, ARRB2, AVP, AVPR1A, AVPR1B, BAIAP3,
BDNF, CARTPT, CASP9, CAT, CCK, CCKAR, CCKBR, CCL2, CCL3, CCL5, CCR5, CDH13, CDK5R1, CHRM1, CHRM2, CHRM3, CHRM4, CHRM5, CHRNA2, CHRNA3, CHRNA4, CHRNA5, CHRNB2, CHRNB4, CLOCK,
CNR1, CNR2, CNTNAP2, COL25A1, COMT, CREB1, CREBBP, CRH, CRHBP, CRHR1, CRHR2, CSNK1E, CYP1A2, CYP2C19, CYP2C9, CYP2D6, CYP2E1, CYP4F2, DBH, DBI, DDC, DRD1, DRD2, DRD3, DRD4,
DRD5, DTNBP1, ESR1, FAAH, FASLG, FEV, FKBP5, FOS, FOSL1, FOSL2, GABRA2, GABRA3, GABRA4, GABRA6, GABRB1, GABRB2, GABRB3, GABRD, GABRE, GABRG2, GABRG3, GABRQ, GAD1, GAD2, GAL,
GALR1, GHRL, GLRA1, GLRA2, GLRB, GNB3, GPHN, GPX1, GRIK1, GRIN1, GRIN2A, GRIN2B, GRIN2C, GRM1, GSK3B, GSTM1, GSTP1, HCRT, HFE, HLA-C, HLA-DQB1, HLA-DRB1, HTR1B, HTR2A, HTR2C,
HTR3A, HTR3B, HYKK, IL10, JUN, KCNJ6, KCNJ9, KIR2DL3, LEP, LTA, MANEA, MAOA, MAOB, MAPK1, MAPK14, MAPK3, MIR182, MIR183, MIR96, MPDZ, MPO, NCAM1, NGF, NOD2, NPY,
NPY1R, NPY2R, NPY5R, NR3C1, NR3C2, NRXN3, NTRK2, NTSR1, NTSR2, OPRD1, OPRK1, OPRL1, OPRM1, OXT, OXTR, PDYN, PENK, PKNOX2, PNOC, POMC, PON1, PPP1R1B, PRKCE, PRKCG, PTPRB,
RGS17, RGS20, SCN8A, SLC18A2, SLC29A1, SLC32A1, SLC4A7, SLC6A11, SLC6A13, SLC6A2, SLC6A3, SLC6A4, SLC6A7, SNCA, SOD2, TAC1, TNF, TP53, TPH1, TPH2, TTC12, UGT2B17, VKORC1, WWC1
